caruncle
Homo sapiens, DisGeNET, all sources

UMLS: C0849748
Class: Disease or Syndrome

Score below 0.1, mostly text-mined (25):
ARR3 BRAF CASR CXADR PAPPA PRKAR1A SPG7 H4C9 H4C1 H4C4 H4C6 H4C12 H4C11 H4C3 H4C8 H4C2 H4C5 H4C13 H4C14 NR1I3 TRIM13 RSAD2 H4C16 H4C15 CXADRP1
